NR1H3
Homo sapiens, miEAA, TransmiR Transcription factors precursor

microRNAs (163):
hsa-mir-10396a, hsa-mir-10525, hsa-mir-11401, hsa-mir-1178, hsa-mir-1180, hsa-mir-12122, hsa-mir-12136, hsa-mir-1236, hsa-mir-1250, hsa-mir-1287, hsa-mir-130a, hsa-mir-1469, hsa-mir-151a, hsa-mir-185, hsa-mir-1910, hsa-mir-192, hsa-mir-194-2, hsa-mir-196a-2, hsa-mir-196b, hsa-mir-206, hsa-mir-21, hsa-mir-211, hsa-mir-2278, hsa-mir-23b, hsa-mir-24-1,
hsa-mir-27b, hsa-mir-3064, hsa-mir-30a, hsa-mir-30b, hsa-mir-3115, hsa-mir-3122, hsa-mir-3128, hsa-mir-3134, hsa-mir-3145, hsa-mir-3157, hsa-mir-3161, hsa-mir-3164, hsa-mir-3174, hsa-mir-3193, hsa-mir-3194, hsa-mir-3196, hsa-mir-3197, hsa-mir-3198-2, hsa-mir-335, hsa-mir-338, hsa-mir-33b, hsa-mir-34a, hsa-mir-3529, hsa-mir-3614, hsa-mir-3646,
hsa-mir-3648-2, hsa-mir-3649, hsa-mir-3660, hsa-mir-3662, hsa-mir-3666, hsa-mir-3675, hsa-mir-378h, hsa-mir-3922, hsa-mir-3941, hsa-mir-4259, hsa-mir-4296, hsa-mir-4420, hsa-mir-4435-1, hsa-mir-4450, hsa-mir-4457, hsa-mir-4470, hsa-mir-4473, hsa-mir-4474, hsa-mir-4485, hsa-mir-4492, hsa-mir-4506, hsa-mir-4512, hsa-mir-4530, hsa-mir-4640, hsa-mir-4645,
hsa-mir-4648, hsa-mir-4662a, hsa-mir-4663, hsa-mir-4668, hsa-mir-4698, hsa-mir-4703, hsa-mir-4708, hsa-mir-4726, hsa-mir-4727, hsa-mir-4729, hsa-mir-4734, hsa-mir-4756, hsa-mir-4761, hsa-mir-4776-2, hsa-mir-4789, hsa-mir-4796, hsa-mir-4802, hsa-mir-499a, hsa-mir-5008, hsa-mir-5009, hsa-mir-5047, hsa-mir-5087, hsa-mir-5091, hsa-mir-5094, hsa-mir-548aa-2,
hsa-mir-548d-1, hsa-mir-548s, hsa-mir-548z, hsa-mir-550a-1, hsa-mir-550b-1, hsa-mir-551a, hsa-mir-559, hsa-mir-567, hsa-mir-568, hsa-mir-5692b, hsa-mir-5697, hsa-mir-5702, hsa-mir-5705, hsa-mir-584, hsa-mir-603, hsa-mir-606, hsa-mir-6077, hsa-mir-608, hsa-mir-6081, hsa-mir-612, hsa-mir-6124, hsa-mir-614, hsa-mir-615, hsa-mir-619, hsa-mir-621,
hsa-mir-623, hsa-mir-6510, hsa-mir-6513, hsa-mir-657, hsa-mir-661, hsa-mir-663a, hsa-mir-6730, hsa-mir-6732, hsa-mir-6738, hsa-mir-6762, hsa-mir-6766, hsa-mir-6773, hsa-mir-6777, hsa-mir-6797, hsa-mir-6800, hsa-mir-6802, hsa-mir-6803, hsa-mir-6804, hsa-mir-6809, hsa-mir-6816, hsa-mir-6826, hsa-mir-6827, hsa-mir-6844, hsa-mir-6847, hsa-mir-6854,
hsa-mir-6860, hsa-mir-6884, hsa-mir-7-3, hsa-mir-7156, hsa-mir-759, hsa-mir-7844, hsa-mir-8059, hsa-mir-8073, hsa-mir-8085, hsa-mir-936, hsa-mir-9898, hsa-mir-9902-1, hsa-mir-9902-2
